# Guanfacine extended release

Organism: Homo sapiens
Source: DGIdb

Targets (4):
- ADRA2A (adrenoceptor alpha 2A): TTD
- CNR2 (cannabinoid receptor 2): TTD
- GPR119 (G protein-coupled receptor 119): TTD
- GPR55 (G protein-coupled receptor 55): TTD
